# G protein activity (GO:0003925)

Organism: Homo sapiens
Source: miEAA, GO Annotations indirect mature

microRNAs (218):
hsa-let-7a-5p, hsa-let-7b-5p, hsa-let-7c-5p, hsa-let-7d-5p, hsa-let-7e-5p, hsa-let-7f-5p, hsa-let-7g-5p, hsa-let-7i-5p, hsa-miR-103a-3p, hsa-miR-106a-5p, hsa-miR-106b-5p, hsa-miR-1183, hsa-miR-1238-3p, hsa-miR-124-3p, hsa-miR-1243, hsa-miR-1245b-3p, hsa-miR-1250-3p, hsa-miR-1250-5p, hsa-miR-1251-3p, hsa-miR-1260b, hsa-miR-1273h-5p, hsa-miR-128-3p, hsa-miR-130a-3p, hsa-miR-130b-3p, hsa-miR-132-3p,
hsa-miR-145-5p, hsa-miR-1468-3p, hsa-miR-148a-3p, hsa-miR-148b-3p, hsa-miR-149-3p, hsa-miR-149-5p, hsa-miR-152-3p, hsa-miR-153-5p, hsa-miR-155-5p, hsa-miR-16-1-3p, hsa-miR-16-5p, hsa-miR-17-5p, hsa-miR-181a-5p, hsa-miR-181b-5p, hsa-miR-181c-5p, hsa-miR-181d-5p, hsa-miR-183-3p, hsa-miR-186-5p, hsa-miR-18a-5p, hsa-miR-18b-5p, hsa-miR-197-3p, hsa-miR-19a-3p, hsa-miR-19b-3p, hsa-miR-202-3p, hsa-miR-203a-3p,
hsa-miR-205-5p, hsa-miR-2054, hsa-miR-20a-5p, hsa-miR-20b-5p, hsa-miR-214-3p, hsa-miR-219a-2-3p, hsa-miR-219b-3p, hsa-miR-22-5p, hsa-miR-223-3p, hsa-miR-26b-5p, hsa-miR-29a-3p, hsa-miR-29b-2-5p, hsa-miR-301a-3p, hsa-miR-301b-3p, hsa-miR-302c-5p, hsa-miR-302f, hsa-miR-3074-5p, hsa-miR-30a-5p, hsa-miR-30b-3p, hsa-miR-30c-1-3p, hsa-miR-30c-2-3p, hsa-miR-31-3p, hsa-miR-3120-3p, hsa-miR-3120-5p, hsa-miR-3148,
hsa-miR-3185, hsa-miR-3190-3p, hsa-miR-320a-3p, hsa-miR-324-5p, hsa-miR-339-5p, hsa-miR-34a-5p, hsa-miR-3613-3p, hsa-miR-3615, hsa-miR-3618, hsa-miR-3619-5p, hsa-miR-3646, hsa-miR-3654, hsa-miR-3661, hsa-miR-3662, hsa-miR-3666, hsa-miR-3688-5p, hsa-miR-3689a-3p, hsa-miR-3689b-3p, hsa-miR-3689c, hsa-miR-376c-3p, hsa-miR-378a-3p, hsa-miR-378b, hsa-miR-378c, hsa-miR-378d, hsa-miR-378e,
hsa-miR-378f, hsa-miR-378h, hsa-miR-378i, hsa-miR-3925-3p, hsa-miR-3929, hsa-miR-3941, hsa-miR-422a, hsa-miR-4258, hsa-miR-4262, hsa-miR-4282, hsa-miR-4289, hsa-miR-4291, hsa-miR-4295, hsa-miR-4307, hsa-miR-4423-3p, hsa-miR-4452, hsa-miR-4458, hsa-miR-4477a, hsa-miR-4478, hsa-miR-448, hsa-miR-4491, hsa-miR-4496, hsa-miR-4500, hsa-miR-4519, hsa-miR-451b,
hsa-miR-452-3p, hsa-miR-454-3p, hsa-miR-455-3p, hsa-miR-4643, hsa-miR-4657, hsa-miR-466, hsa-miR-4671-5p, hsa-miR-4672, hsa-miR-4691-5p, hsa-miR-4696, hsa-miR-4697-3p, hsa-miR-4714-5p, hsa-miR-4728-5p, hsa-miR-4729, hsa-miR-4735-3p, hsa-miR-4760-3p, hsa-miR-4768-5p, hsa-miR-4773, hsa-miR-4789-3p, hsa-miR-483-3p, hsa-miR-485-5p, hsa-miR-486-5p, hsa-miR-488-3p, hsa-miR-500a-3p, hsa-miR-5195-3p,
hsa-miR-519a-3p, hsa-miR-519b-3p, hsa-miR-519c-3p, hsa-miR-519d-3p, hsa-miR-526b-3p, hsa-miR-539-5p, hsa-miR-548aj-5p, hsa-miR-548as-3p, hsa-miR-548aw, hsa-miR-548az-5p, hsa-miR-548f-5p, hsa-miR-548g-3p, hsa-miR-548g-5p, hsa-miR-548t-5p, hsa-miR-548x-5p, hsa-miR-552-5p, hsa-miR-5589-3p, hsa-miR-5683, hsa-miR-5689, hsa-miR-5696, hsa-miR-577, hsa-miR-579-3p, hsa-miR-583, hsa-miR-6124, hsa-miR-615-3p,
hsa-miR-622, hsa-miR-631, hsa-miR-6516-5p, hsa-miR-659-3p, hsa-miR-664a-3p, hsa-miR-664b-3p, hsa-miR-665, hsa-miR-670-3p, hsa-miR-6715b-3p, hsa-miR-6717-5p, hsa-miR-6749-3p, hsa-miR-6779-5p, hsa-miR-6780a-5p, hsa-miR-6785-5p, hsa-miR-6788-5p, hsa-miR-6792-3p, hsa-miR-6794-3p, hsa-miR-6799-5p, hsa-miR-6833-3p, hsa-miR-6833-5p, hsa-miR-6873-3p, hsa-miR-6883-5p, hsa-miR-6884-5p, hsa-miR-6888-3p, hsa-miR-6888-5p,
hsa-miR-7106-5p, hsa-miR-7152-5p, hsa-miR-7160-5p, hsa-miR-7162-3p, hsa-miR-744-5p, hsa-miR-761, hsa-miR-7854-3p, hsa-miR-8053, hsa-miR-8060, hsa-miR-8069, hsa-miR-887-5p, hsa-miR-890, hsa-miR-9-5p, hsa-miR-92b-3p, hsa-miR-93-5p, hsa-miR-934, hsa-miR-944, hsa-miR-98-5p
